Gene list: protein localization to mitochondrion
Species: Homo sapiens
Database: Harmonizome dataset GO Biological Process Annotations 2025
Description: A process in which a protein is transported to, or maintained in, a location within the mitochondrion. (Gene Ontology, GO_0070585)
Link: http://amigo.geneontology.org/amigo/term/GO:0070585
Set type: biological process
Association: gene-biological process associations from curated gene annotations
Measurement: association by literature curation

Genes (20):
RALA, EIF2AK1, SARM1, DNM1L, AKT1, TAC4, MTCH2, COX18, MAVS, PINK1, HOOK2, MOAP1, LRRK2, LOC122513141, RNF186, FKBP8, ISG15, MAIP1, DNAJA1, MARCHF5
